Organism: Homo sapiens
Source: ChEA3 tissue library, other lower GI
Content: genes co-expressed with the factor in samples of this tissue

Co-expressed genes (299):
HOMER2, PRKX, CWH43, SLAIN1, HGD, ENPP3, ELP3, LRRC1, SAT1, MAP2K6, PAPSS1, AC006116.14, APOL4, PPM1H, PHF8, SERPINA5, RANBP17, MEGF10, SMAD9, NEBL, ST3GAL6, MMP26, ZNF589, USP53, DLG5,
DUOX1, ABCA12, SH3YL1, SLC39A14, CTNNA2, AC006116.13, IL20RA, GRHL2, MPZL2, CMYA5, PKHD1L1, PDZD2, ENTPD3, ATP2B2, ACP3, ZNF185, FREM2, VTCN1, CEP70, TPD52L1, MTR, BAG5, PLCB1, ANK3, SERPINB9,
FAM110C, RAD54B, CNDP2, POC1B, FSBP, EHF, AK4, STX18, CYP26A1, SQLE, RP11-507K12.1, MCCC2, LONRF3, ZNF611, MTARC1, ALDH6A1, STEAP4, HMGCR, BCKDHB, TMEM101, RBMXP4, SORD, ROS1, AKAP19, ATP6V1C2,
HLA-DOB, UBE2D2, SLC7A1, NT5DC3, TESMIN, ASRGL1, UPK1B, PCCA, MPPED2, IGSF11, ZNF652, GGTA1P, WDR82, B4GALT4, MRPL3, TMEM154, SLC16A1, TRPM6, OXCT1, TFPI2, SEC14L1, ZNF662, AF196972.3, TLR5, TLE1,
OPRK1, USP9X, RP13-39P12.2, METAP1, DEFB104A, RXFP1, SNX30, MFSD6, NUP153, P4HA1, CDC14A, STRBP, SIDT1, SLC25A29, AMD1, ABCG1, SORBS2, NEK10, TMCC1, L3MBTL4, TRAK1, NUS1P2, CES4A, RSRP1, BTAF1,
MOGAT1, ACSM3, GABRP, SLF2, PLA2G4A, IDH1, SOX7, DEFB104B, GMPR, HLA-DMB, DUOXA1, CKMT2, AC104772.1, CNOT11, TXNDC16, ATG16L1, OSER1, ATP12A, TEX55, ERRFI1, FGL1, HERPUD1, PLCH1, PTGS1, PPA1,
SHROOM3, ILDR1, ARHGAP20, GJB6, PDLIM1P4, NEK1, RAB15, CNST, SCNN1A, SLC15A2, CTA-369K23.1, GPT2, NALF2, SUDS3, BNIP3L, SGPP2, RP11-471G13.5, EZH1, DUSP4, HEY1, MARK1, SULT1C5P, RPS4XP10, RP11-1315F8.2, CTD-2195M15.1,
GRHL1, NFIB, IKZF2, CTC-455F18.3, MOAP1, TMEM260, RP11-314N2.2, KCTD9P1, CNTN3, ELAPOR1, KLHL31, SERINC5, ACSL5, ATP6V1H, HIBCH, THEM4, PATJ, SYT2, ZNF436, SLC16A6, REV3L, RNASET2, SMS, AC010091.1, ANAPC4,
FRMD4B, PLA2G4F, RFC5P1, FCF1P5, RP11-382A18.3, SPRY3, MYO5C, PIKFYVE, COL25A1, KCNG3, TTC21B, SOX5, SLC4A7, TM4SF1, SYBU, FBXO21, ALDH3B2, XBP1, GAPDHP49, NRBF2P1, SOX17, UCK2, MERTK, CTD-2062A1.2, TFPI,
BMPR1B, CELSR1, ACP6, ARL5AP2, RP11-34E5.4, KATNBL1, HOXB3, POU5F1, CFAP44, STXBP6, ZNF320, AL355480.3, FZD6, SECISBP2L, NOX5, RAB4A, POU5F1B, PLCL1, SUSD4, GK5, RP11-316K19.3, GREB1, GSAP, CERKL, TAP2,
SPEF2, DNAH11, PDZD8, NANOGP2, NAP1L4P3, COL28A1, ALOX12B, KCNK13, ATG12P2, RHEX, KBTBD3, NFU1P1, PYGL, TMEM268, PPIAP10, ACSL4, ADAMTS8, AC025750.5, CTAGE9, KRTAP8-2P, RPL17P25, ANAPC5, DENND2C, SDHCP4, PITPNM3,
WDR27, PTER, RPL21P23, TM7SF3, RP11-515E23.1, MUC15, PLEKHH2, CCN3, ATOSA, AC016716.1, APOL2, RP11-452J6.2, SLC25A48, KRTAP11-1, CLMN, CCDC146, RP11-428P16.2, WHRN, BARD1, RP11-193I22.2, NFXL1, RP11-565H13.3, VPS8, GJB2

Transcription factor: TFCP2L1 (transcription factor CP2 like 1)
